# Human alphaherpesvirus 1 nuclear egress lamina protein (gene: UL31)

Organism: Homo sapiens
Source: Enrichr library Virus-Host PPI P-HIPSTer 2020
Set type: human proteins that interact, or are predicted to interact, with a virus or viral protein
Resource: http://phipster.org/

Genes (14):
- STAT1 (signal transducer and activator of transcription 1)
- YWHAE (tyrosine 3-monooxygenase/tryptophan 5-monooxygenase activation protein epsilon)
- SRC (SRC proto-oncogene, non-receptor tyrosine kinase)
- YWHAB (tyrosine 3-monooxygenase/tryptophan 5-monooxygenase activation protein beta)
- YWHAZ (tyrosine 3-monooxygenase/tryptophan 5-monooxygenase activation protein zeta)
- BRCA1 (BRCA1 DNA repair associated)
- YWHAG (tyrosine 3-monooxygenase/tryptophan 5-monooxygenase activation protein gamma)
- CDK2 (cyclin dependent kinase 2)
- CSNK2A1 (casein kinase 2 alpha 1)
- YWHAQ (tyrosine 3-monooxygenase/tryptophan 5-monooxygenase activation protein theta)
- YWHAH (tyrosine 3-monooxygenase/tryptophan 5-monooxygenase activation protein eta)
- SFN (stratifin)
- APP (amyloid beta precursor protein)
- GRB2 (growth factor receptor bound protein 2)
